# PMC7035921 F3

Organism: Homo sapiens
Source: Enrichr library PFOCR Pathways 2023
Set type: genes read from a pathway figure of a published paper
Resource: https://pfocr.wikipathways.org/

Genes (10):
ATG3 BACH1 FOXO3 GABARAP IL6 MYD88 RHEB SOCS1 TLR2 TLR4

Study: PMC7035921
